Organism: Homo sapiens
Source: miEAA, miRWalk GO mature

microRNAs (19):
hsa-miR-31-5p hsa-miR-222-3p hsa-miR-193b-3p hsa-miR-375-3p hsa-miR-20a-5p hsa-miR-1301-3p hsa-miR-26a-5p hsa-miR-30a-5p hsa-miR-92a-3p hsa-miR-19b-3p hsa-miR-221-3p hsa-miR-1-3p hsa-miR-484 hsa-miR-155-5p hsa-let-7c-5p hsa-let-7b-5p hsa-miR-421 hsa-miR-101-3p hsa-miR-186-3p

microRNA set: GO0035327 transcriptionally active chromatin
